Organism: Homo sapiens
Source: miEAA, NPInter mature

microRNAs (1):
hsa-miR-142-3p

microRNA set: NUDT8
